Disease: congenital myopathy 10B
Species: Rattus norvegicus
Database: Alliance of Genome Resources disease annotations
Description: A congenital myopathy that is characterized by infantile- or childhood-onset myopathy, areflexia, dysphagia, and respiratory distress that usually requires nocturnal ventilation and that has material basis in homozygous or compound heterozygous mutation in the MEGF10 gene on chromosome 5q23. Biallelic mutation in the MEGF10 gene also causes a more severe congenital myopathy with overlapping features.
Identifier: DOID:0081345
Synonyms: CMYO10B; CMYP10B; congenital myopathy 10B, mild variant; myopathy, areflexia, respiratory distress, and dysphagia, early-onset, mild variant
Parent terms: is a autosomal recessive disease; is a congenital myopathy
Evidence codes: IEA electronic annotation

Associated genes (1):
- Megf10 (multiple EGF-like domains 10): implicated via orthology, IEA based on MEGF10 (Hsa)
